Set: abcc3
Species: Homo sapiens
Database: Harmonizome dataset GeneRIF Biological Term Annotations
Description: ATP-binding cassette, sub-family C (CFTR/MRP), member 3. The protein encoded by this gene is a member of the superfamily of ATP-binding cassette (ABC) transporters. ABC proteins transport various molecules across extra- and intra-cellular membranes. ABC genes are divided into seven distinct subfamilies (ABC1, MDR/TAP, MRP, ALD, OABP, GCN20, White). This protein is a member of the MRP subfamily which is involved in multi-drug resistance. The specific function of this protein has not yet been determined; however, this protein may play a role in the transport of biliary and intestinal excretion of organic anions. Alternatively spliced variants which encode different protein isoforms have been described; however, not all variants have been fully characterized. [provided by RefSeq, Jul 2008] (NCBI Entrez Gene Database, 8714)
Set type: biological term
Association: gene-biological term associations from literature-supported statements describing functions of genes
Measurement: association by literature curation

Genes (7):
TPMT ABCC3 GSTP1 ABCG2 COMT ABCB1 ERBB2
